# homoisocitrate dehydrogenase activity

Organism: Schizosaccharomyces pombe
Source: Gene Ontology annotations
Aspect: molecular function
Evidence codes: IBA biological aspect of ancestor; IEA electronic annotation

Catalysis of the reaction: NAD+ + 3-carboxy-2-hydroxyadipate = NADH + H+ + CO2 + 2-keto-adipate.

Genes annotated directly (1):
- lys12 (homoisocitrate dehydrogenase Lys12): enables, IEA; IBA

Identifier: GO:0047046
Synonyms: 3-carboxy-2-hydroxyadipate dehydrogenase activity
Parent terms: is a oxidoreductase activity, acting on the CH-OH group of donors, NAD or NADP as acceptor
